GO term: regulation of myeloid cell differentiation
Species: Mus musculus
Database: Gene Ontology annotations
Description: Any process that modulates the frequency, rate or extent of myeloid cell differentiation.
Identifier: GO:0045637
Parent terms: is a regulation of hemopoiesis
Regulates: regulates myeloid cell differentiation
Child terms with annotated genes: regulation of myeloid leukocyte differentiation (148); negative regulation of myeloid cell differentiation (93); positive regulation of myeloid cell differentiation (122); regulation of erythrocyte differentiation (53); regulation of megakaryocyte differentiation (22); regulation of platelet formation (3)
Aspect: biological process
Evidence codes: IBA biological aspect of ancestor; IDA direct assay; IEA electronic annotation; IGI genetic interaction; IMP mutant phenotype

Genes annotated directly (8):
- Tal1 (T cell acute lymphocytic leukemia 1): acts upstream of or within, IMP (occurs in blood; regulates myeloid cell differentiation) PMID:16763211
- Rarg (retinoic acid receptor, gamma): acts upstream of or within, IGI with Csf3r PMID:23136256
- Csf3r (colony stimulating factor 3 receptor): acts upstream of or within, IGI with Rarg PMID:23136256
- Fas (Fas cell surface death receptor): acts upstream of or within, IMP (occurs in bone marrow; regulates myeloid cell differentiation) PMID:9697835
- Zfpm1 (zinc finger protein, multitype 1): involved in, IEA
- Rnf41 (ring finger protein 41): acts upstream of or within, IDA PMID:18495327
- Rbm15 (RNA binding motif protein 15): involved in, IEA
- Mafb (MAF bZIP transcription factor B): involved in, IBA

Further genes annotated to more specific terms (224):
Pla2g3, Pf4, Runx1, Rab7b, Hoxb8, Apc, Hspa1b, Csf1, Klf13, Ccr1l1, Cd101, Dlk1, Lyn, Ocstamp, Adam8, Trem2, Ypel4, Il23a, Il4, Isg15, Ptpn2, Twist2, Rassf2, Smap1, Lrrc17,
Rptor, Clec2d, L3mbtl1, Fbxw7, Gnas, Tcta, Csf1r, Ctnnb1, Il12b, P4htm, Mitf, Lef1, Erfe, Acvr2a, Nme1, Faxdc2, Scin, Hoxa5, Tnfrsf11a, Lmo2, Mir223, Leo1, Kdm1a, Calca, Tnf,
Fshb, Mturn, Zbtb46, Il34, Hspa9, C1qc, Nedd9, Fshr, Thoc5, Spi1, Cnot4, Paf1, Nfkbia, Ltf, Ccl21b, Fadd, Prdm16, Taok3, Inpp4b, Pithd1, Setd1a, Csf3, Mpl, Foxo3, Hmgb1,
Zfp36l1, Evi2b, Sfrp1, Tob2, Stat5a, Ctnnbip1, Skic8, Thpo, Stat3, Prmt1, Cib1, Esrra, Kitl, Tmem64, Ppp3ca, Gpr68, Ubash3b, Inhba, Traf6, Slc9b2, Cartpt, Ldb1, Klf10, Cdc73, Ripk1,
Clec2g, Il5, Rara, Ikzf1, Tnfsf11, Hspa1a, Eeig1, Pou4f1, Tnfrsf11b, Ceacam1, Zfp36, Ccl9, Glul, Casp8, Hmgb3, Hoxa7, Mtor, Creb1, Prxl2a, Meis2, Meis1, Fos, Tmem178, Myc, Rab44,
Ninj1, Tnfaip6, Cul4a, B2m, Il20, Ca2, Zbtb7a, Ndfip1, Ifng, Ankrd54, Trib1, Cd74, Gpr137, Dcstamp, Hif1a, Hmgb2, Tesc, Pias3, Stat5b, Brd1, Nckap1l, Ror2, Jag1, Tgfb1, Clec2i,
Hbb-b2, Acvr1b, Apcs, Med1, Ctr9, Il17a, Ccr1, Gata1, Mir125a, Eif6, Prkdc, Asxl2, Ppargc1b, Fbn1, Acin1, Stat1, Fgfr3, Gpr137b, Tfe3, Ccl3, Lox, Notch2, Rbp1, Ifnb1, Gsk3b,
Coro1c, Pik3r1, Inpp5d, Gfi1b, Ets1, Hax1, Mapk14, Pou4f2, Lif, Gpr55, Prkca, Qki, Nf1, Il3, Tjp2, Tyrobp, Dll1, Fstl3, Itgam, Mims2, Foxp1, Hcls1, Gabpa, Senp1, Cebpb,
Fes, Cd4, Cldn18, Hoxa9, Id2, Myb, Ccl5, Stac2, Mef2c, Rbfox2, Rcor1, Rb1, Gpr171, Kat7, Abcb10, Ptk2b, Hsf1, Itpkb, Pilrb1, Jun, Gata2, Cdk6, Tm4sf19, Adipoq
